Organism: Gallus gallus
Source: Gene Ontology annotations
Aspect: molecular function
Evidence codes: IBA biological aspect of ancestor; IEA electronic annotation

Genes annotated directly (2):
- CSRP1 (cysteine and glycine rich protein 1): enables, IBA
- CSRP3 (cysteine and glycine rich protein 3): enables, IBA; IEA

Genes annotated directly: enables, IEA (5):
A0A8V0ZUU8 MICALL2 MYOZ1 NFKB1 PROM1

Further genes annotated to more specific terms (17):
- ACTN1
- LRRC10 (leucine rich repeat containing 10)
- RARA (retinoic acid receptor alpha)
- PDLIM3 (PDZ and LIM domain 3)
- NRAP (nebulin-related anchoring protein)
- VCL (vinculin)
- ZYX (zyxin)
- LDB3 (LIM domain binding 3)
- DAG1 (dystroglycan 1)
- MAGI1 (membrane associated guanylate kinase, WW and PDZ domain containing 1)
- MYPN (myopalladin)
- PDLIM4 (PDZ and LIM domain 4)
- PKD2L1 (polycystin 2 like 1, transient receptor potential cation channel)
- PDLIM5 (PDZ and LIM domain 5)
- PDLIM7 (PDZ and LIM domain 7)
- CACNA1C (calcium voltage-gated channel subunit alpha1 C)
- CACNA1D (calcium voltage-gated channel subunit alpha1 D)

GO term: actinin binding
Binding to actinin, any member of a family of proteins that crosslink F-actin.
Identifier: GO:0042805
Synonyms: capZ binding
Parent terms: is a cytoskeletal protein binding
Child terms with annotated genes: alpha-actinin binding (19)
